Organism: Saccharomyces cerevisiae S288C
Source: Gene Ontology annotations
Aspect: molecular function
Evidence codes: IEA electronic annotation

Genes annotated directly (1):
- ILV6: enables, IEA

GO term: acetolactate synthase regulator activity
Binds to and modulates the activity of acetolactate synthase.
Identifier: GO:1990610
Parent terms: is a enzyme regulator activity
